Non-Convulsive Status Epilepticus
Homo sapiens, Harmonizome dataset DisGeNET Gene-Disease Associations

Link: https://www.disgenet.org/browser/0/1/0/C0751523
Set type: disease
Association: gene-disease associations curated from genetic association studies
Measurement: genetic association by data aggregation from genome-wide association and other genetic association studies

Genes (71):
ABCB1, ABCC2, ANK3, AQP4, ARG1, ATP2A2, BDNF, BECN1, CASP1, CASP3, CASP8, CAT, CCL2, CCL3, CCR10, CCR2, CCR3, CCR7, CCR8, CCR9, CD40, CDH2, CNR1, CRH, DMD,
EIF2AK2, EIF2AK3, EIF2S1, EPO, FOS, GAP43, GDNF, GRIA2, GRM1, GRM5, HMOX1, HSPB1, IL1RN, IL6, JUN, JUNB, JUND, KCNK5, KCNMA1, LAMP2, MEF2C, NGF, NOS1, NOS2, NTF3,
NTRK2, NTRK3, PDXK, PNPO, PTGS2, PTK2B, RET, SCN8A, SLC12A5, SLC8A1, SLC8A3, SNTA1, SRC, SSTR1, SSTR2, SSTR3, SSTR4, SSTR5, TBC1D24, TNF, VEGFA
